Organism: Danio rerio
Source: FishEnrichr library GO Biological Process 2018
Set type: genes annotated to a Gene Ontology biological process

Genes (21):
- tbl3 (transducin beta like 3)
- cd79b (CD79b molecule, immunoglobulin-associated beta)
- jak3 (Janus kinase 3 (a protein tyrosine kinase, leukocyte))
- arpc1b (actin related protein 2/3 complex, subunit 1B)
- il2rga (interleukin 2 receptor subunit gamma a)
- prkdc (protein kinase, DNA-activated, catalytic subunit)
- snapc3 (small nuclear RNA activating complex, polypeptide 3)
- lsm8 (LSM8 homolog, U6 small nuclear RNA associated)
- gemin5 (gem nuclear organelle associated protein 5)
- stat5a (signal transducer and activator of transcription 5a)
- akap10 (A-kinase anchoring protein 10)
- lck (LCK proto-oncogene, Src family tyrosine kinase)
- rag2 (recombination activating gene 2)
- ifnphi1 (interferon phi 1)
- ikzf1 (IKAROS family zinc finger 1 (Ikaros))
- tnpo3 (transportin 3)
- cd79a (CD79a molecule, immunoglobulin-associated alpha)
- rag1 (recombination activating 1)
- ifnphi4 (interferon phi 4)
- sart3 (spliceosome associated factor 3, U4/U6 recycling protein)
- si:ch211-214p13

Gene set: lymphocyte differentiation (GO:0030098)
